Organism: Homo sapiens
Source: Enrichr library ChEA 2022
Set type: target genes near binding peaks of a transcription factor in ChIP experiments
Resource: https://maayanlab.cloud/chea3/

Genes (830):
ZC3H7A, TMEM44, ZNF778, SPRED2, L2HGDH, GK5, CUL5, DNAJC8, HDAC6, EDN1, DENND4B, ICA1, TTC4, PFKFB3, CCDC77, LRRC47, OTOF, PEX10, PFN1, GCC2, EIF5, INTS5, EXOSC10, KCNU1, FUBP1,
EVPL, USP1, DRC8, KRT8, OSGEP, TMED5, ADIPOR1, CCT3, DHRS7B, SNAPC4, TRAPPC9, TSSC4, STK35, DPM2, DIAPH1, ZNF428, MARCKS, SESN1, SH3BP5L, TMEM179B, ZNF331, XPOT, PRDM4, NARF, CSNK1D,
KCTD7, SLC25A44, WHAMM, ARID1A, NADK, HSPA5, SULT6B1, SCML4, EVI5, ZNF718, HSD17B12, RNPC3, MRPS14, CLIC6, MCRS1, TBL1XR1, RBM8A, AMBRA1, SERPINH1, ARHGEF7, ATXN7L2, PRR14, MYSM1, ATP4A, PIM3,
ARMC5, MUS81, ATP2C1, UBE2T, ZBTB17, IRF2BP1, CTDSP1, MYBL2, FUT4, PDS5A, POC5, UBE3A, WDR26, GMEB2, ST8SIA1, FGD3, KLF1, PDE7A, RAD54L2, DPM3, SNAP23, NUDC, CRLS1, SLC27A5, ECT2,
OSBPL9, HIPK1, STARD7, SLC4A3, OTUD7B, GDI2, RPS8, RNASEH2C, EFHC1, ZFP90, KRT37, FAM9C, TPM3, PRSS22, SRPRB, FH, PSMB2, TOMM20, ZNF629, PEX2, ZBTB38, SSR1, CRY2, GDAP2, FTO,
NOC3L, SETD1A, ZBTB48, CORO1B, ZNF43, SLIT2, CDK19, SYF2, FIS1, STIP1, SEC11A, MYOZ1, RBM26, GNAS, MIB2, WDR36, DHX30, CYP20A1, PTGES2, ZNF623, SLC39A1, SBNO1, TBC1D5, ZRANB1, PPP2R5C,
PPP2R5A, RTKN2, PPTC7, SUGT1, OSCP1, FOXA1, SGPP1, ODF2L, KDM6B, CNPY3, ITPKB, NAALADL2, TSR1, CTSD, MDM4, ZNF384, MYCBP, MTOR, MEIG1, RPRML, ING2, NCOA4, ZSCAN22, CKS2, UFC1,
RCCD1, ANKLE2, RAP2A, FNTB, ACBD6, YDJC, IRS4, MCM2, CDK11A, MGAT1, FBXO33, NPEPPS, ARIH1, UCK2, SLC25A26, CBR3, TARBP2, FAM161A, TANK, ZNHIT6, FABP2, SLBP, EXT2, GZF1, TMEM138,
TRA2B, PDZK1IP1, NSUN4, WAC, STX5, DNAJC16, SLC3A2, NOL9, TCEA2, CHD2, ANKRD26, ARL6IP4, ARHGEF1, AK2, ZDHHC17, DDX6, GNL2, PDE8A, TRPS1, THRAP3, MMP23B, PA2G4, FGFBP3, AKAP8, NIPBL,
STX12, TMEM25, TCTN3, PRKX, YY1, LGALS8, FKBP2, EXD2, TIMM50, TMEM59, MGA, GLOD5, LIN7C, NRAS, RBM19, TMEM154, HYOU1, PSMA5, DPY19L3, ZNF33A, LUC7L2, MTX1, SLC25A28, ESRP2, MRPL37,
BSDC1, LRRN2, TIRAP, COPB1, HES2, FBXO28, PSTK, NANOS2, MCF2L2, NDUFS2, SOCS7, ZNF736, FRS2, CCDC90B, DNAJC7, DMXL1, PTPN21, EIF2B5, OSGIN1, CHMP4A, MICA, MRTO4, ALDH9A1, RPL21, SEC14L1,
ERCC6, MCTS1, GSPT1, ASF1B, KIN, HMBS, OSBP, PIGM, JUN, SMARCA4, CAP1, ZNF704, TRUB1, CHMP7, BRMS1, FAM177B, ETV3, AAMP, FAM20C, NOLC1, RBPJ, HRK, ADAR, GNB2, GMPR2,
TRIM11, MRPL9, GMPS, RCOR1, IFNGR2, PISD, EIF2S1, HNRNPF, CPSF6, MADCAM1, MKS1, ZNF345, LRRTM1, TYW1, ST3GAL3, PARD6B, IPO11, CA4, PSMG4, TSTD1, ZCCHC7, RPA2, CHRAC1, SCNM1, CDCA4,
RAB2B, TGOLN2, ZCCHC17, GLRX3, TJAP1, TOR1AIP1, PPT1, PARP1, ARF3, LRRC37A3, TPP2, LARP4B, ICMT, MIA3, KPNA6, PRKAR1B, ST8SIA6, DDOST, DDX19A, S100PBP, UNKL, PARK7, MAD2L1BP, TRAF2, ITGAD,
TBC1D14, ATPAF1, MUL1, SIRAL2, ZBTB7B, HDGF, UBC, FUS, HSPA12A, DNA2, CSDE1, TOR3A, DPP3, IPO5, ADPGK, RPRD2, FOXH1, TAF8, GATAD2B, ZNF696, TDRKH, FAM174B, PTCH1, KDM5A, ZZZ3,
RUFY1, CDAN1, CBY3, RHPN1, P4HB, RNF135, ZNF580, OSGEPL1, POLR1B, RAB40C, CPLX1, ACTR1A, PSMC3, SDF4, CLK3, PDIK1L, ADAM10, RDM1, ANKHD1, PSMB4, ABCC10, DBNDD2, HSPA4, PPP2CA, CDK2AP2,
REEP3, EIF3L, VCF1, TNPO2, BCL10, GOLGA7B, ZNF646, ADK, TROAP, NMRAL1, SSU72, RIOK3, RAB30, AURKAIP1, CDK8, POLD4, ATXN3, NAA30, TMEM53, CRTC2, MAT2B, ZFC3H1, GLDC, ZC3H7B, STIM2,
PNMA5, UBIAD1, DCAF11, KIF11, PSME3, APRT, SART3, GRHL2, ECD, PCDHB1, ZNF263, ACTB, PRCC, GRB2, AP3M1, DIDO1, ZNF268, RPL14, FLAD1, DCTN4, VAMP3, S100A16, SIRPA, MAN2A2, MTRR,
HNRNPUL1, TYW3, ETV1, ZNF2, CDC42BPB, HAX1, STX16, STIL, MYOF, ZNF429, SETD1B, CPEB3, TRAPPC3, HMGCL, ZNF99, USP40, PANK4, MRPL20, CELSR1, ZNF10, PACS2, ATP6V0B, RPL27A, SMG5, DEGS2,
CMPK1, AARSD1, NPAT, PIP5K1A, STAT2, FNBP4, GPN2, LRRC3, TMEM69, ZNF570, ZRANB2, ADAM11, SLCO1C1, TRIM52, RGS9, ZNF487, SDCBP2, LIPT2, CCDC91, NPHP1, RBM25, YTHDF2, BMPER, GATA3, MKLN1,
ZWINT, CHCHD1, PRPF38B, EHD1, KRTCAP2, FAM156B, GGNBP2, PRPF3, OCLN, RALBP1, PRDX6, KCTD3, AP3S2, SDHB, PHF12, CAPN1, CLEC11A, UVRAG, ZNF727, FBXW4, ZNF511, GRIN1, CCNL1, EIF4B, CLPX,
DNAJC12, MASTL, NSFL1C, CENPF, ZNF518A, BFSP2, ALG14, RPL11, CHD1, TXLNA, GRB7, PMF1, FDXR, DCAF5, MON1B, CEP55, DLGAP4, MAPK8, CDC73, DPH2, ZCCHC14, EYA3, GSTZ1, ZC3H18, RIPK1,
RNF187, PSMD9, NPTX1, TFRC, CHD6, MTA1, LRRC27, C2CD4B, RPL22, GJD3, PGAM1, ZNF777, BAD, RIC8A, VPS45, EIF4G2, DUSP12, MYBL1, YWHAE, ZNF408, FKBP4, NMNAT1, CKS1B, WDR74, RNF141,
CDCA8, FBXL20, TFAP4, KIAA0319L, NDUFC2, GEMIN7, LRRC8D, MRPS5, FASN, NOB1, LSM5, STK11, ADPRHL1, LIN9, ZNF568, MMS19, ATF4, ZNF445, TNRC18, SSR2, ZKSCAN5, SLC40A1, ACSBG2, GAP43, ARHGAP11B,
ANKRD13C, PSMF1, PYGO2, SETD2, PEX14, CD2BP2, DIABLO, FAU, POFUT4, RPN1, TM2D1, NAA20, OTUB1, APTX, DFFA, FILIP1L, ATG4C, SSX2IP, ALKBH8, ARHGAP17, GPR137, DIAPH3, NUP133, DYNLRB1, DDX20,
SF3B4, NECAP2, HFM1, ZKSCAN2, PTPMT1, CHEK1, CFL1, ZNF19, CARTPT, NXT2, PFKP, SRRM1, SIX1, WAS, ZNF585B, CAPZB, STAG1, PPP1R12A, MORN4, STXBP6, NCKAP5L, KCNH8, TNFSF8, ZFHX3, ITGA1,
RNH1, ASH1L, DMAP1, TUFM, CARD8, ZNF552, TAF10, EEF2, ACD, ZNF205, RBBP4, E2F2, CA5A, KRT18, EED, SNIP1, SNURF, TADA1, CCNL2, ERLIN1, RBM15, WDR81, ATAD3A, GPATCH3, RPSA2,
FAAH, SACK1F, DNAJB12, TERF2IP, SF3A3, SLC25A33, HOXD12, LCMT1, COX8A, PI4KB, KIAA2013, SAMD4B, DDX59, VPS72, DHDDS, TMEM181, ACADM, MIOS, CCDC50, FBXO31, FBXL15, FDPS, DCUN1D4, WDR89, ZNF567,
TXNDC5, UBAP2L, DNAJC11, TMBIM6, PPCS, NOC2L, TMED8, ATAD3B, AHCY, WIPI2, MTRF1, OR1D5, HDAC4, TPRG1L, COMMD3, PRAF2, BOLA3, LRRC14, TMEM126B, PYCR2, BMS1, EEF1B2, TECPR1, TP53, ZNF185,
RGS12, GSK3A, PEX11B, MFF, UQCRFS1, CAMSAP1, RNF139, UBE2N, UBP1, PRDM2, NEU1, HES1, GPATCH4, MED18, SDHD, MMAB, NRSN2, ZNF790, ZNF77, MTF2, PDIA4, DYNC1H1, TAOK1, EHHADH, MORN1,
TAT, ZNHIT2, SAAL1, ELK4, SLC25A1, LANCL2, NDUFV1, RABGGTB, CDC42BPG, MRPS27, WIPI1, PEX16, TCF20, CLOCK, CWH43, RNF121, RANBP3, PTPRO, ARID4A, RAD21, TMX2, GABARAP, U2AF2, SOS1, ZNF430,
POU2F1, SOAT1, RLF, MAZ, KAZALD1, ANKRD42, TRIP12, CNPY2, ZNF140, TPR, PGR, HSP90AA1, DNMT1, SNRNP70, MINPP1, LRIG2, NFKB2, POGZ, BCDIN3D, FAM156A, EHF, EIF1, LIM2, S100G, MARK2,
NBPF1, PARP6, PCBP2, FAM76B, SLC61A1, MYL12B, STAM, LDB1, PIGK, MFN2, IARS2, TARDBP, CCDC6, OR2C1, PPIE, TMEM11, NDUFA6, ATP2A1, MEFV, SLC6A13, ZNF606, EDEM3, ZNF516, BDH1, RPL7,
FOXG1, ZNF550, RPF1, SDHA, PDCD11

Set: KDM5A 27292631 Chip-Seq BREAST Human
Study: PMID:27292631
